Organism: Mus musculus
Source: Mouse Genome Informatics, Mammalian Phenotype annotations of single-gene genotypes

Genes whose perturbation gives this phenotype (1):
- Mmp9 (matrix metallopeptidase 9): Mmp9<tm1Tvu>/Mmp9<tm1Tvu> PMID:18632868

Phenotype: decreased susceptibility to Flaviviridae infection induced morbidity/mortality
decreased likelihood that an organism will display the expected moribund state caused by a Flaviviridae infection or from components of or toxins produced by a virus from this Family
Identifier: MP:0031043
Synonyms: increased resistance to Flaviviridae infection induced morbidity/mortality; reduced sensitivity to Flaviviridae infection induced morbidity/mortality
Parent terms: is a decreased susceptibility to Flaviviridae infection; is a decreased susceptibility to Riboviria infection induced morbidity/mortality
